microRNA set: U1 snRNP (GO:0005685)
Species: Homo sapiens
Database: miEAA, GO Annotations indirect mature

microRNAs (349):
hsa-miR-32-5p, hsa-miR-548e-5p, hsa-miR-6799-5p, hsa-miR-6721-5p, hsa-miR-4516, hsa-miR-5692b, hsa-miR-24-3p, hsa-miR-7114-5p, hsa-miR-29b-2-5p, hsa-miR-484, hsa-miR-3689b-3p, hsa-miR-650, hsa-miR-3187-5p, hsa-miR-5703, hsa-miR-6512-3p, hsa-miR-192-5p, hsa-miR-3714, hsa-miR-7-5p, hsa-miR-4685-5p, hsa-miR-155-3p, hsa-miR-3652, hsa-miR-376a-3p, hsa-miR-4768-3p, hsa-miR-6852-5p, hsa-miR-125b-5p,
hsa-miR-196a-5p, hsa-miR-331-3p, hsa-miR-5011-5p, hsa-miR-509-3-5p, hsa-miR-455-3p, hsa-miR-450a-1-3p, hsa-miR-4680-5p, hsa-miR-1206, hsa-miR-1285-3p, hsa-miR-410-3p, hsa-miR-122-5p, hsa-miR-6837-5p, hsa-miR-548h-3p, hsa-miR-646, hsa-miR-4665-3p, hsa-miR-199b-3p, hsa-miR-940, hsa-miR-3122, hsa-miR-766-3p, hsa-miR-4759, hsa-miR-1910-3p, hsa-miR-4422, hsa-miR-30a-5p, hsa-miR-4531, hsa-miR-10b-3p,
hsa-miR-1273h-5p, hsa-miR-3605-5p, hsa-miR-6888-5p, hsa-miR-4743-5p, hsa-miR-137-3p, hsa-miR-340-5p, hsa-miR-4485-5p, hsa-miR-5571-5p, hsa-miR-4738-3p, hsa-miR-320a-3p, hsa-miR-3155b, hsa-miR-1295b-3p, hsa-miR-195-5p, hsa-miR-4257, hsa-miR-3929, hsa-miR-222-5p, hsa-miR-4537, hsa-miR-4668-5p, hsa-miR-664b-3p, hsa-miR-3120-3p, hsa-miR-508-5p, hsa-miR-6511a-5p, hsa-miR-4661-5p, hsa-miR-3190-3p, hsa-miR-664a-3p,
hsa-miR-5186, hsa-miR-6887-3p, hsa-miR-6879-3p, hsa-miR-6788-5p, hsa-miR-548d-3p, hsa-miR-6858-3p, hsa-miR-6860, hsa-miR-7853-5p, hsa-miR-576-3p, hsa-miR-4699-3p, hsa-miR-6774-5p, hsa-miR-2467-3p, hsa-miR-545-3p, hsa-miR-6077, hsa-miR-6785-5p, hsa-miR-1304-3p, hsa-miR-575, hsa-miR-1265, hsa-miR-6856-5p, hsa-miR-30e-3p, hsa-miR-643, hsa-miR-424-5p, hsa-miR-1202, hsa-miR-4452, hsa-miR-5590-3p,
hsa-miR-4428, hsa-miR-373-3p, hsa-miR-6741-3p, hsa-miR-939-3p, hsa-miR-1297, hsa-miR-26a-5p, hsa-miR-497-5p, hsa-miR-149-3p, hsa-miR-3155a, hsa-miR-6749-5p, hsa-miR-4728-5p, hsa-miR-642b-3p, hsa-miR-6758-5p, hsa-miR-5696, hsa-let-7a-5p, hsa-miR-1343-3p, hsa-miR-30b-3p, hsa-miR-4736, hsa-miR-503-5p, hsa-miR-6513-3p, hsa-miR-7113-5p, hsa-miR-1205, hsa-miR-502-3p, hsa-miR-6836-3p, hsa-miR-498-5p,
hsa-miR-490-3p, hsa-miR-4318, hsa-miR-8055, hsa-miR-6791-3p, hsa-miR-6811-5p, hsa-miR-6746-5p, hsa-miR-8080, hsa-miR-4434, hsa-miR-222-3p, hsa-miR-124-3p, hsa-miR-664a-5p, hsa-miR-3689c, hsa-miR-383-3p, hsa-miR-665, hsa-miR-2861, hsa-miR-548x-5p, hsa-miR-1827, hsa-miR-1-5p, hsa-miR-92a-3p, hsa-miR-4676-5p, hsa-miR-7847-3p, hsa-miR-6884-5p, hsa-miR-7106-5p, hsa-miR-30c-2-3p, hsa-miR-649,
hsa-miR-4784, hsa-miR-501-3p, hsa-miR-26b-5p, hsa-miR-3148, hsa-miR-500b-3p, hsa-miR-590-3p, hsa-let-7a-2-3p, hsa-miR-3665, hsa-miR-6890-3p, hsa-miR-4649-3p, hsa-miR-5692a, hsa-miR-6849-3p, hsa-miR-6499-3p, hsa-miR-3655, hsa-miR-802, hsa-miR-190a-3p, hsa-miR-4772-3p, hsa-miR-4470, hsa-miR-15a-5p, hsa-miR-4465, hsa-miR-5689, hsa-miR-661, hsa-miR-887-5p, hsa-miR-183-3p, hsa-miR-548ac,
hsa-miR-34a-5p, hsa-miR-6074, hsa-miR-335-5p, hsa-miR-485-5p, hsa-miR-548p, hsa-miR-4524b-5p, hsa-miR-183-5p, hsa-miR-15a-3p, hsa-miR-6893-5p, hsa-miR-129-5p, hsa-miR-6736-5p, hsa-miR-6511b-5p, hsa-miR-3135b, hsa-miR-365b-3p, hsa-miR-6823-5p, hsa-miR-16-5p, hsa-miR-6089, hsa-miR-30a-3p, hsa-miR-6720-5p, hsa-miR-23b-3p, hsa-miR-23b-5p, hsa-miR-30c-1-3p, hsa-miR-3612, hsa-miR-3916, hsa-miR-615-3p,
hsa-miR-4701-3p, hsa-let-7d-3p, hsa-miR-642a-3p, hsa-miR-6807-5p, hsa-miR-767-5p, hsa-miR-365a-3p, hsa-miR-4457, hsa-miR-548c-3p, hsa-miR-296-3p, hsa-miR-4695-5p, hsa-miR-548bb-3p, hsa-miR-3150b-3p, hsa-miR-6780a-5p, hsa-miR-105-5p, hsa-miR-337-3p, hsa-miR-660-3p, hsa-miR-5692c, hsa-miR-6883-5p, hsa-miR-3165, hsa-miR-4468, hsa-miR-3664-3p, hsa-miR-4433a-3p, hsa-miR-6509-5p, hsa-miR-431-5p, hsa-miR-548aj-5p,
hsa-miR-4524a-5p, hsa-miR-6086, hsa-miR-376b-3p, hsa-miR-367-3p, hsa-miR-25-3p, hsa-miR-3685, hsa-miR-142-5p, hsa-miR-6783-3p, hsa-miR-98-5p, hsa-miR-1306-5p, hsa-miR-9-3p, hsa-miR-6833-5p, hsa-miR-4793-3p, hsa-miR-23a-5p, hsa-miR-5698, hsa-miR-4478, hsa-miR-6513-5p, hsa-miR-196a-3p, hsa-miR-7160-5p, hsa-miR-92b-3p, hsa-miR-541-3p, hsa-miR-4776-3p, hsa-miR-302a-5p, hsa-miR-6779-5p, hsa-miR-3160-5p,
hsa-miR-4735-5p, hsa-miR-6835-3p, hsa-miR-2053, hsa-miR-509-5p, hsa-miR-5189-5p, hsa-miR-6830-5p, hsa-miR-548z, hsa-miR-30d-3p, hsa-miR-363-3p, hsa-miR-936, hsa-miR-1908-3p, hsa-let-7g-3p, hsa-miR-612, hsa-miR-4722-5p, hsa-miR-107, hsa-miR-454-5p, hsa-miR-578, hsa-miR-4711-5p, hsa-miR-5590-5p, hsa-miR-3972, hsa-miR-526b-5p, hsa-miR-1247-3p, hsa-miR-1307-3p, hsa-miR-149-5p, hsa-miR-320c,
hsa-miR-3911, hsa-miR-4432, hsa-miR-3162-3p, hsa-miR-6778-3p, hsa-miR-4717-5p, hsa-miR-103a-3p, hsa-miR-1281, hsa-miR-6883-3p, hsa-miR-6124, hsa-miR-3689a-3p, hsa-miR-3129-5p, hsa-miR-6742-3p, hsa-miR-330-3p, hsa-miR-377-5p, hsa-miR-199a-3p, hsa-miR-21-5p, hsa-miR-4681, hsa-miR-155-5p, hsa-miR-4659a-5p, hsa-miR-4766-5p, hsa-miR-6847-5p, hsa-miR-4418, hsa-miR-193a-3p, hsa-miR-548g-5p, hsa-miR-6832-5p,
hsa-miR-4456, hsa-miR-5006-5p, hsa-miR-504-3p, hsa-miR-551b-5p, hsa-miR-4638-5p, hsa-miR-4284, hsa-miR-5704, hsa-miR-1277-5p, hsa-miR-6771-5p, hsa-miR-7703, hsa-miR-6516-5p, hsa-miR-6808-5p, hsa-miR-766-5p, hsa-miR-5700, hsa-miR-579-3p, hsa-miR-1262, hsa-miR-193b-3p, hsa-let-7f-5p, hsa-miR-4794, hsa-miR-4775, hsa-miR-148b-3p, hsa-miR-500a-3p, hsa-miR-4659b-5p, hsa-miR-4430, hsa-miR-215-5p,
hsa-let-7b-5p, hsa-miR-424-3p, hsa-miR-6735-3p, hsa-miR-654-5p, hsa-miR-1468-3p, hsa-miR-6856-3p, hsa-miR-4767, hsa-miR-15b-5p, hsa-miR-34b-3p, hsa-miR-7977, hsa-miR-577, hsa-miR-6859-5p, hsa-miR-548f-5p, hsa-miR-500a-5p, hsa-miR-877-3p, hsa-miR-218-5p, hsa-miR-6829-3p, hsa-miR-3125, hsa-miR-335-3p, hsa-miR-6507-5p, hsa-miR-3913-5p, hsa-miR-4330, hsa-miR-6838-5p, hsa-miR-5001-3p
